Relations of Homo sapiens HSD17B7 in curated interaction databases, through Pathway Commons

HSD17B7 interacts with ACOX1 (IntAct/BioGRID) [PMID 30021884]; ACP5 (IntAct/BioGRID) [PMID 26186194, 28514442, 33961781]; ATF2 (BIND) [PMID 15546613]; BRSK1 (IntAct/BioGRID) [PMID 21988832]; CA1 (IntAct/BioGRID) [PMID 21988832]; CCS (BioGRID) [PMID 31536960]; DDI1 (BioGRID) [PMID 33961781]; DTYMK (IntAct/BioGRID) [PMID 21988832]; E2F1 (BIND) [PMID 11799066, 11799067, 15706352, 15731768]; E2F2 (BIND) [PMID 15706352]; E2F3 (BIND) [PMID 15706352]; E2F4 (BIND/BioGRID) [PMID 11799066, 11799067, 15525513, 15706352, 15782160, 15861133 and 1 more]; EGR2 (BIND) [PMID 11909874]; EGR3 (BIND) [PMID 11909874]; FOXM1 (BIND) [PMID 15654331]; GLMP (IntAct/BioGRID) [PMID 28514442]; GORAB (IntAct/BioGRID) [PMID 21988832]; GPAT4 (IntAct/BioGRID) [PMID 21988832]; HLA-DRA (BioGRID) [PMID 33961781]; HNF4A (BIND) [PMID 14988562]; IGHM (BioGRID) [PMID 33961781]; JARID2 (BIND) [PMID 15542826]; JUN (BIND) [PMID 15546613]; KDM5A (BIND) [PMID 15949438]; LCN6 (BioGRID) [PMID 33961781].
HSD17B7 interacts with MAGEA8 (BioGRID) [PMID 33961781]; MBD1 (BIND) [PMID 14633992]; MECP2 (BIND) [PMID 14633992]; MED6 (BIND) [PMID 15808511]; ORAI1 (BioGRID) [PMID 33961781]; P2RY10 (BioGRID) [PMID 33961781]; PARP1 (BIND) [PMID 15808511]; PCK2 (BioGRID) [PMID 31536960]; POLB (IntAct/BioGRID) [PMID 26186194, 28514442, 33961781]; POLR2A (BIND) [PMID 15899964]; RB1 (BIND) [PMID 15949438]; RBL2 (BIND) [PMID 15525513, 15861133]; RHOBTB1 (BIND) [PMID 15949438]; SLAMF1 (IntAct/BioGRID) [PMID 26186194, 28514442, 33961781]; SLC18A1 (IntAct/BioGRID) [PMID 28514442]; SLC18A2 (BioGRID) [PMID 33961781]; SLC1A5 (IntAct/BioGRID) [PMID 28514442]; SLC22A4 (BioGRID) [PMID 33961781]; SLC37A3 (IntAct/BioGRID) [PMID 28514442]; SLC39A12 (IntAct/BioGRID) [PMID 28514442]; SMARCA4 (BIND) [PMID 15780937]; SV2A (BioGRID) [PMID 33961781]; TAF1 (BIND) [PMID 15899964, 15988478]; TFDP3 (BioGRID) [PMID 33961781]; THRA (BIND) [PMID 15808511].
HSD17B7 interacts with TRIM28 (BioGRID) [PMID 29955894]; TRIM67 (BioGRID) [PMID 36215168]; VKORC1 (BioGRID) [PMID 21103663]; ZBTB33 (BIND) [PMID 15543138]; ZRANB1 (BioGRID) [PMID 35944360].